Rho GDP-dissociation inhibitor activity
Sus scrofa, Gene Ontology annotations

Prevents the dissociation of GDP from the small GTPase Rho, thereby preventing GTP from binding.

Identifier: GO:0005094
Parent terms: is a GDP-dissociation inhibitor activity
Aspect: molecular function
Evidence codes: IBA biological aspect of ancestor; IEA electronic annotation

Genes annotated directly (3):
- ARHGDIA (Rho GDP dissociation inhibitor alpha): enables, IEA
- ARHGDIB (Rho GDP dissociation inhibitor beta): enables, IEA; IBA
- ARHGDIG (Rho GDP dissociation inhibitor gamma): enables, IEA; IBA
